pattern recognition receptor activity
Xenopus laevis, Gene Ontology annotations

Combining with a pathogen-associated molecular pattern (PAMP), a structure conserved among microbial species to initiate an innate immune response.

Identifier: GO:0038187
Synonyms: PRR; PRR activity
Parent terms: is a signaling receptor activity
Aspect: molecular function
Evidence codes: IEA electronic annotation; ISS sequence or structural similarity

Genes annotated directly (3):
- fcn1.L (ficolin 1 L homeolog): enables, ISS
- fcn1.S (ficolin 1 S homeolog): enables, ISS
- tlr3.L (toll like receptor 3 L homeolog): enables, IEA
